Organism: Drosophila melanogaster
Source: Gene Ontology annotations
Aspect: biological process
Evidence codes: IMP mutant phenotype

Genes annotated directly (2):
- hzg (herzog): involved in, IMP PMID:31491385
- Arp53D (Actin-related protein 53D): involved in, IMP PMID:34282725

Further genes annotated to more specific terms (1):
- zld (zelda)

GO term: positive regulation of embryonic development
Any process that activates or increases the frequency, rate or extent of embryonic development.
Identifier: GO:0040019
Synonyms: up regulation of embryonic development; up-regulation of embryonic development; upregulation of embryonic development
Parent terms: is a regulation of embryonic development; is a positive regulation of developmental process; is a positive regulation of multicellular organismal process
Regulates: positively regulates embryo development
Child terms with annotated genes: positive regulation of gastrulation (1)
